microRNA set: endoplasmic reticulum-Golgi intermediate compartment (GO:0005793)
Species: Rattus norvegicus
Database: miEAA, GO Annotations indirect mature

microRNAs (2):
- rno-miR-378a-3p
- rno-miR-378a-5p
